cellular response to reactive oxygen species
Candida dubliniensis CD36, Gene Ontology annotations

Any process that results in a change in state or activity of a cell (in terms of movement, secretion, enzyme production, gene expression, etc.) as a result of a reactive oxygen species stimulus. Reactive oxygen species include singlet oxygen, superoxide, and oxygen free radicals.

Identifier: GO:0034614
Synonyms: cellular response to active oxygen species; cellular response to AOS; cellular response to reactive oxidative species; cellular response to reactive oxygen intermediate; cellular response to ROI; cellular response to ROS
Parent terms: is a response to reactive oxygen species; is a cellular response to oxidative stress; is a cellular response to oxygen-containing compound
Child terms with annotated genes: cellular response to hydrogen peroxide (5); cellular response to oxygen radical (3)
Aspect: biological process
Evidence codes: IEA electronic annotation

Genes annotated directly (1):
- TRX1 (thioredoxin): acts upstream of or within, IEA

Further genes annotated to more specific terms (8):
- CCS1 (copper chaperone)
- CAT1 (catalase A)
- GLR1 (glutathione-disulfide reductase)
- CD36_60860 (peroxiredoxin)
- TRR1 (thioredoxin-disulfide reductase)
- SOD3 (Sod3p)
- CD36_86140 (peroxiredoxin)
- CD36_86310 (peroxiredoxin)
